Organism: Mus musculus
Source: Gene Ontology annotations
Aspect: molecular function
Evidence codes: IBA biological aspect of ancestor; IEA electronic annotation; ISO sequence orthology; ISS sequence or structural similarity

Genes annotated directly (2):
- Hyal2 (hyaluronoglucosaminidase 2): enables, ISS; IBA; ISO; IEA
- Hyal3 (hyaluronoglucosaminidase 3): enables, IEA; ISO

GO term: hyaluronoglucuronidase activity
Catalysis of the random hydrolysis of 1,3-linkages between beta-D-glucuronate and N-acetyl-D-glucosamine residues in hyaluronate.
Identifier: GO:0033906
Parent terms: is a glucuronidase activity
